Gene list: regulation of ubiquitin-specific protease activity (GO:2000152)
Species: Drosophila melanogaster
Database: FlyEnrichr library GO Biological Process GeneRIF
Set type: genes linked to the term through PubMed papers that mention both

Genes (16):
- EcR (Ecdysone receptor)
- CSN1a (COP9 signalosome subunit 1a)
- Rbf (Retinoblastoma-family protein)
- otu (ovarian tumor)
- Usp7 (Ubiquitin-specific protease 7)
- ci (cubitus interruptus)
- rl (rolled)
- br (broad)
- Myc (Myc)
- puff (puff)
- Clk (Clock)
- sens (senseless)
- Usp47 (Ubiquitin specific protease 47)
- poe (purity of essence)
- N (Notch)
- CG3251 (uncharacterized protein)
